Organism: Homo sapiens
Source: Harmonizome dataset PFOCR Pathway Figure Associations 2023
Set type: pathway

Genes (22):
FEN1, MSH6, MSH2, CCND1, SUPT16H, MCM8, MCM7, MCM4, SMC3, SMARCC2, RPA1, MCM2, NCAPD2, NEK9, SYNE2, SRRM2, NASP, SMC1A, RFC2, SMC4, MCM5, RFC5

Gene list: PMC2810358__F2
Comparative protein profiling reveals minichromosome maintenance (MCM) proteins as novel potential tumor markers for meningiomas (Pathway Figure Optical Character Recognition, )
Study: PMC2810358
Link: https://pfocr.wikipathways.org/figures/PMC2810358__F2.html
